Cell type: Macrophage, Cornea
Species: Homo sapiens
Database: CellMarker 2.0
Cell Ontology: CL:0000235
Papers: Time- and Stimulus-Dependent Characteristics of Innate Immune Cells in Organ-Cultured Human Corneal Tissue. Journal of innate immunity 2021 (PMID 34182556)
Tissue: Cornea
Condition: normal

Marker genes (4):
- CD14 (CD14 molecule): experiment (PMID 34182556)
- CD68 (CD68 molecule): experiment (PMID 34182556)
- CD74 (CD74 molecule): experiment (PMID 34182556)
- ITGAM (integrin subunit alpha M): experiment (PMID 34182556)
